positive regulation of translation initiation in response to endoplasmic reticulum stress
Macaca mulatta, Gene Ontology annotations

Any process that activates, or increases the frequency, rate or extent of translation initiation as a result of endoplasmic reticulum stress.

Identifier: GO:0036494
Synonyms: positive regulation of translation initiation in response to ER stress
Parent terms: is a positive regulation of translational initiation in response to stress; is a regulation of translation initiation in response to endoplasmic reticulum stress; is a positive regulation of translation in response to endoplasmic reticulum stress
Aspect: biological process
Evidence codes: IEA electronic annotation

Genes annotated directly (1):
- DNAJC3 (DnaJ heat shock protein family (Hsp40) member C3): involved in, IEA
